GO term: regulation of heart rate
Species: Bos taurus
Database: Gene Ontology annotations
Description: Any process that modulates the frequency or rate of heart contraction.
Identifier: GO:0002027
Synonyms: cardiac chronotropy; regulation of heart contraction rate; regulation of rate of heart contraction
Parent terms: is a regulation of heart contraction; is a regulation of biological quality
Child terms with annotated genes: negative regulation of heart rate (3); positive regulation of heart rate (8); regulation of heart rate by cardiac conduction (20)
Aspect: biological process
Evidence codes: IBA biological aspect of ancestor; IEA electronic annotation; ISA sequence alignment

Genes annotated directly (2):
- FKBP1B (FKBP prolyl isomerase 1B): involved in, ISA PMID:12508222
- SCN10A (sodium voltage-gated channel alpha subunit 10): involved in, IBA; IEA

Genes annotated directly: involved in, IEA (14):
TMEM161B, CALM2, CAV3, KCNQ1, EDNRA, SNTA1, SLC1A1, MYH7, TNNI3K, ANK2, RYR2, HCN4, EDNRB, SCN5A

Further genes annotated to more specific terms (23):
- EDN2 (endothelin 2)
- DSC2 (desmocollin 2)
- JUP (junction plakoglobin)
- SCN1B (sodium voltage-gated channel beta subunit 1)
- KCNA5 (potassium voltage-gated channel subfamily A member 5)
- SPX (spexin hormone)
- EDN1 (endothelin 1)
- TRPM4 (transient receptor potential cation channel subfamily M member 4)
- AKAP9 (A-kinase anchoring protein 9)
- SCN2B (sodium voltage-gated channel beta subunit 2)
- KCNJ2 (potassium inwardly rectifying channel subfamily J member 2)
- DSP (desmoplakin)
- ADM (adrenomedullin)
- PLN (phospholamban)
- SCN3B (sodium voltage-gated channel beta subunit 3)
- SRC (SRC proto-oncogene, non-receptor tyrosine kinase)
- CACNA2D1 (calcium voltage-gated channel auxiliary subunit alpha2delta 1)
- ACE (angiotensin I converting enzyme)
- NPPA (natriuretic peptide A)
- KCNJ5 (potassium inwardly rectifying channel subfamily J member 5)
- ADRB1 (adrenoceptor beta 1)
- CTNNA3 (catenin alpha 3)
- SCN4B (sodium voltage-gated channel beta subunit 4)
